Relations of Homo sapiens ADCYAP1 in curated interaction databases, through Pathway Commons

ADCYAP1 interacts with ADCYAP1R1 (IntAct/DIP/HPRD) [PMID 10583729, 17470806]; AMD1 (IntAct/BioGRID) [PMID 26186194, 28514442, 33961781]; APBB2 (IntAct/BioGRID) [PMID 28514442]; APP (IntAct) [PMID 32814053]; ARMC8 (IntAct/BioGRID) [PMID 28514442]; BCKDHA (BioGRID) [PMID 33961781]; CASP2 (HPRD) [PMID 11972030]; CETN3 (IntAct/BioGRID) [PMID 26186194, 28514442]; CFTR (IntAct) [PMID 35156780]; CLNS1A (IntAct/BioGRID) [PMID 26186194, 28514442, 33961781]; CLU (IntAct) [PMID 25451228]; COPRS (IntAct/BioGRID) [PMID 26186194, 28514442]; COPS8 (BioGRID) [PMID 26186194, 33961781]; CPAMD8 (BioGRID) [PMID 1335692]; DPP4 (IntAct) [PMID 21314817]; FAP (IntAct) [PMID 21314817]; GCC2 (IntAct/BioGRID) [PMID 26186194, 28514442, 33961781]; GGPS1 (IntAct/BioGRID) [PMID 28514442, 33961781]; GID4 (BioGRID) [PMID 26186194]; GID8 (BioGRID) [PMID 26186194]; MKLN1 (BioGRID) [PMID 26186194]; MME (HPRD) [PMID 9313778]; NUCB1 (IntAct/BioGRID) [PMID 26186194, 28514442, 33961781]; OBSL1 (BioGRID) [PMID 31343991]; OSBPL3 (BioGRID) [PMID 26186194].
ADCYAP1 interacts with PCSK1N (IntAct/BioGRID) [PMID 26186194, 28514442, 33961781]; PM20D2 (BioGRID) [PMID 26186194]; PPP4R3A (IntAct/BioGRID) [PMID 28514442, 33961781]; PXDN (IntAct/BioGRID) [PMID 26186194, 28514442]; SAV1 (IntAct/BioGRID) [PMID 26186194, 28514442, 33961781]; SCTR (BioGRID/HPRD) [PMID 1335692]; SHH (HPRD) [PMID 12417650]; STK3 (IntAct/BioGRID) [PMID 26186194, 28514442, 33961781]; STK4 (IntAct/BioGRID) [PMID 26186194, 28514442, 33961781]; TIMM10 (IntAct/BioGRID) [PMID 28514442]; TIMM10B (IntAct/BioGRID) [PMID 26186194, 28514442, 33961781]; VIPR1 (HPRD) [PMID 12429744]; VIPR2 (HPRD) [PMID 8146174]; YPEL5 (BioGRID) [PMID 26186194].